glycerol-3-phosphate catabolic process
Candida parapsilosis CDC317, Gene Ontology annotations

The chemical reactions and pathways resulting in the breakdown of glycerol-3-phosphate, a phosphoric monoester of glycerol.

Identifier: GO:0046168
Synonyms: glycerol-3-phosphate breakdown; glycerol-3-phosphate catabolism; glycerol-3-phosphate degradation
Parent terms: is a glycerol-3-phosphate metabolic process; is a organophosphate catabolic process; is a carbohydrate derivative catabolic process
Aspect: biological process
Evidence codes: IEA electronic annotation

Genes annotated directly (2):
- GPD1 (glycerol-3-phosphate dehydrogenase (NAD(+))): acts upstream of or within, IEA
- GPD2 (Gpd2p): acts upstream of or within, IEA
